# ELF3-AS1

Organism: Homo sapiens
Source: Enrichr library lncHUB lncRNA Co-Expression
Set type: genes whose expression correlates most with the named gene across public RNA-seq samples
Resource: https://amp.pharm.mssm.edu/lnchub/

Genes (100):
ABHD17C, ACSL5, ADAP1, ALG3, AP1M2, ARRDC1, B3GNT3, BAIAP2L1, BCL2L15, BICDL2, BOLA2, BOLA2-SMG1P6, C1orf210, CAMSAP3, CASP6, CBLC, CHMP4C, CLDN4, CLDN7, CNOT11, COMTD1, COP1, COX19, CRB3, DCTPP1,
DGAT1, DTX2, EFNA4, EIF2S2, EIF6, ELF3, EPCAM, EPS8L3, ESRP2, FBXL6, FOXA3, FSAF1, FUT2, FUT3, FUT5, GFUS, GMDS, GPR35, GPX2, HDHD3, IFRD2, INAVA, JTB, KDF1, KRT8,
KRTCAP3, LHFPL5, LLGL2, LSR, MARVELD3, MISP, MPST, MUC13, MYH14, NAPRT, OVOL2, PDSS1, PLEKHG6, PLPP2, PPA1, RAB25, RAB5IF, RASSF7, RPP38, SACK1E, SACK1H, SLA2, SLC25A10, SLC26A6, SLC29A2,
SLC35C1, SLC39A4, SLC67A2, SMAGP, SMIM22, SPACA4, SPINT1, SPIRE2, SRPK1, ST14, STAP2, TGIF2-RAB5IF, THEM6, TIMCC, TJP3, TLCD1, TMEM183A, TMEM238, TMEM45B, TPRN, TRIM15, TRIM31, TSEN54, VIL1, ZDHHC12
